# pyridoxal phosphate biosynthetic process (GO:0042823)

Organism: Saccharomyces cerevisiae
Source: YeastEnrichr library GO Biological Process 2018
Set type: genes annotated to a Gene Ontology biological process

Genes (9):
- SNZ1 (pyridoxine biosynthesis protein SNZ1)
- BUD16 (putative pyridoxal kinase BUD16)
- SNZ3 (pyridoxine biosynthesis protein SNZ3)
- SNO2 (putative pyridoxal 5'-phosphate synthase)
- SNO3 (putative pyridoxal 5'-phosphate synthase)
- PDX3 (pyridoxamine-phosphate oxidase PDX3)
- BUD17 (putative pyridoxal kinase BUD17)
- SNO1 (putative pyridoxal 5'-phosphate synthase)
- SNZ2 (pyridoxine biosynthesis protein SNZ2)
